# LINC01964

Organism: Homo sapiens
Source: Enrichr library lncHUB lncRNA Co-Expression
Set type: genes whose expression correlates most with the named gene across public RNA-seq samples
Resource: https://amp.pharm.mssm.edu/lnchub/

Genes (100):
CD9 GRK7 OR10W1 PRRG4 OR6Y1 KRT5 BEND2 CCDC190 REEP4 SPRR1B OR2T7 DSP RANGAP1 SMC6 A4GALT TMPRSS11E OTX1 CHST7 SACK1D SPRR1A NOBOX DSG3 LYLDT1 HAP1 HK2
TMPRSS11A OR52B2 GLTP USH1G CIROZ SNAPC1 CERS3 RNF168 MAPK6 PERP SPRR3 SLC35G1 OR2B11 OR1K1 DENND2C TBX6 SLC2A1 C12orf56 OR2Z1 ATP1B3 TTLL12 KRT24 WNT7B OR6S1 TRIM29
FANCE HAS3 ZNF750 C6orf58 CSTA NFE2L2 OR4D11 TMPRSS11F PCYT1A NPPC PGLYRP3 PITX1 IL36RN OR5C1 CEP76 BICD2 KRT15 OR6C70 P2RY1 ABCC5 GBP6 SPPL3 ABCA13 KRT6A BMAL2
DSC3 EVPLL PKP1 SLC5A7 TP63 RNF7 ATP13A5 SACK1C TRPM5 OR10G3 XXYLT1 OR51V1 OR4D9 OR2T27 GJB5 RAET1L NECTIN1 KCMF1 CSTB LHX5 THOC3 OR2F2 OR2T34 MRLN IL1RN
